Organism: Drosophila melanogaster
Source: Alliance of Genome Resources curated wild-type expression

Genes expressed here (11):
- Graf (GTPase regulator associated with FAK): (prepupal stage P3, RNA in situ) PMID:20851182
- aft (adrift): (dorsal closure stage, RNA in situ) PMID:10068643; (embryonic stage 15, RNA in situ) PMID:10068643; 5 more
- RhoGAP16F (Rho GTPase activating protein at 16F): (prepupal stage P3, RNA in situ) PMID:20851182
- CG43102 (uncharacterized protein): (prepupal stage P3, RNA in situ) PMID:20851182
- Exn (Ephexin): (prepupal stage P3, RNA in situ) PMID:20851182
- ppk11 (pickpocket 11): (larval stage, in situ reporter) PMID:12571352
- RhoGEF4 (Rho guanine nucleotide exchange factor 4): (prepupal stage P3, RNA in situ) PMID:20851182
- Oct-TyrR (Octopamine-Tyramine receptor): (third instar larval stage, in situ reporter) PMID:25743690
- RhoGAP92B (Rho GTPase activating protein at 92B): (prepupal stage P3, RNA in situ) PMID:20851182
- Nach (nach): (larval stage, in situ reporter) PMID:12571352
- mys (myospheroid): (embryonic stage 14, immunohistochemistry) PMID:17223100

Further genes annotated to more specific terms (163):
CG9812, CG6118, esg, ppk12, ATP7, CG16798, Alp9, ppk7, dpy, ppk10, tal-1A, CG1299, CG9503, TyrRII, CG16820, ImpE1, Cpr64Ad, dsx-c73A, CG42749, CG6055, mas, peb, Eh, salm, wrm1,
CG32548, tkv, dpp, sty, Treh, wgn, ppk14, CG6847, mey, kni, obst-A, CG14866, Delta, Inx2, Mipp1, boly, Tsf2, CG42673, RnrS, CG11370, CG15529, conv, Vhl, apn, tnc,
crok, LamC, wrm2, CrebA, tal-2A, CG14356, CG3777, CG7997, Osi20, hiro, Rab9, tpr, Mad, zfh2, CG31523, btl, elB, CG10936, ssp6, CG16959, CG5397, Wdr62, Abd-B, Mvd, CG12206,
Cyp313b1, CG8568, reb, Osi19, Moe, mmy, St4, BicD, Reg-5, CG4702, Hmgs, Spn88Ea, Osi9, CG4324, cysu, GILT1, sas, Octbeta1R, tal-AA, Osi15, Ptp10D, CG11686, wdp, tal-3A, Nagk,
Lip1, ogre, Pgant35A, bnl, CG13049, ND-ACP, CG13196, crp, sn, dmGlut, Cpr51A, Spn100A, Cyp301a1, Cda4, Cpr66D, CG12723, salr, side-VII, uif, Ugt50B3, CG5618, grass, ppk13, Src42A, Pgant1,
ppk28, Cul5, dysf, SP1029, CG13627, dnd, CG43366, CG16786, unpg, scb, Osi18, anon-47Aa, Cyp18a1, stan, ppk19, ed, CG46385, AdamTS-A, exp, CG31145, CG31344, CG45064, knrl, Pgant2, Gnpnat,
CG3376, Lac, CG11786, CG12009, CG4115, CG17121, vri, CG11905, aop, loco, NT1, obst-B, Nep1

Structure: primary tracheal branch
Tracheal branch that is two or more cells (tracheocytes) in circumference. During embryogenesis, primary trachea are formed from the tracheal primordium between stages 11 and 15.
Identifier: FBbt:00007472
Synonyms: primary branch; primary trachea
Parent terms: is a tracheal branch
Child terms with annotated genes: embryonic/larval tracheal dorsal trunk (137); embryonic/larval tracheal lateral trunk (10); embryonic/larval tracheal transverse connective (18); embryonic/larval dorsal tracheal branch (48); embryonic/larval visceral tracheal branch (60); embryonic/larval ganglionic tracheal branch (7); cerebral tracheal branch (1)
